MRPL10
Homo sapiens, Enrichr library huMAP

Set type: proteins that physically interact with the named protein or belong to its complex
Resource: http://proteincomplexes.org/

Genes (19):
- MRPL12 (mitochondrial ribosomal protein L12)
- MRPL13 (mitochondrial ribosomal protein L13)
- MRPL19 (mitochondrial ribosomal protein L19)
- MRPL21 (mitochondrial ribosomal protein L21)
- MRPL28 (mitochondrial ribosomal protein L28)
- MRPL3 (mitochondrial ribosomal protein L3)
- MRPL32 (mitochondrial ribosomal protein L32)
- MRPL34 (mitochondrial ribosomal protein L34)
- MRPL38 (mitochondrial ribosomal protein L38)
- MRPL4 (mitochondrial ribosomal protein L4)
- MRPL43 (mitochondrial ribosomal protein L43)
- MRPL47 (mitochondrial ribosomal protein L47)
- MRPL48 (mitochondrial ribosomal protein L48)
- MRPL50 (mitochondrial ribosomal protein L50)
- MRPL52 (mitochondrial ribosomal protein L52)
- MRPL53 (mitochondrial ribosomal protein L53)
- MRPL54 (mitochondrial ribosomal protein L54)
- MRPL58 (mitochondrial ribosomal protein L58)
- MRPL9 (mitochondrial ribosomal protein L9)
